Phenotype: anal fin
Species: Danio rerio
Database: ZFIN single-gene phenotypes, by affected structure or process
Description: Median fin that is located posterior to the anus.
Identifier: ZFA:0001162
Parent terms: is a median fin; part of post-vent region
Child terms with annotated genes: anal fin skeleton (7)
Aspect: zebrafish anatomy

Genes whose perturbation gives this phenotype (38):
- acvr1l (activin A receptor, type 1 like): (absent) acvr1l<tm110b/tm110b> (TU) ZDB-PUB-970210-7
- ahr2 (aryl hydrocarbon receptor 2): (morphology) ahr2<osu1/osu1> (SPF 5-D) ZDB-PUB-180302-7; (morphology) ahr2<uab147/uab147> (AB) ZDB-PUB-190326-12
- aqp3a (aquaporin 3a): (decreased size) aqp3a<tVE1/tVE1> ZDB-PUB-170517-10; (decreased size) aqp3a<tVBU1/tVBU1> ZDB-PUB-170517-10; (decreased size) aqp3a<tXGU1/tXGU1> ZDB-PUB-170517-10; 1 more
- ase: (has fewer parts of type melanophore stripe) ase<tt269/+> (AB) ZDB-PUB-970108-4
- bmp1a (bone morphogenetic protein 1a): (lepidotrichium decreased size) bmp1a<tp34/tp34> ZDB-PUB-970210-21; (lepidotrichium decreased size) bmp1a<tz252/tz252> ZDB-PUB-970210-21; (lepidotrichium decreased size) bmp1a<th42/th42> ZDB-PUB-970210-21; 4 more
- coasy (Coenzyme A synthase): (decreased size) AB + MO1-coasy ZDB-PUB-161129-5; (hypoplastic) AB + MO1-coasy ZDB-PUB-161129-5
- csf1ra (colony stimulating factor 1 receptor, a): (melanophore stripe patchy) csf1ra<tq211/+> ZDB-PUB-970108-4; (spotted) csf1ra<tq211/tq211> ZDB-PUB-970108-4; (has fewer parts of type melanophore stripe) csf1ra<tq211/tq211> ZDB-PUB-970108-4
- cyp11a1.2 (cytochrome P450 family 11 subfamily A member 1, tandem duplicate 2): (light yellow) cyp11a1.2<ihb317/ihb317> (AB) ZDB-PUB-211222-9
- duox (dual oxidase): (broken) duox<sa9892/sa9892> ZDB-PUB-190201-2; (broken) duox<sa13017/+>; duox<sa9892/+> ZDB-PUB-190201-2; (broken) duox<sa13017/sa13017> ZDB-PUB-190201-2
- edar (ectodysplasin A receptor): (absent) edar<te370f/te370f> ZDB-PUB-970210-21; (mesoderm immature) edar<te370f/te370f> (TU) ZDB-PUB-081008-12
- ednrba (endothelin receptor type Ba): (has fewer parts of type iridophore) ednrba<tlf802/tlf802> ZDB-PUB-130710-127
- eomesa (eomesodermin homolog a): (absence of anatomical entity) eomesa<fh105/fh105> ZDB-PUB-230303-40
- flt4 (fms related receptor tyrosine kinase 4): (nucleate erythrocyte accumulation fin vasculature) flt4<um203/um203> ZDB-PUB-220527-2
- fras1 (Fraser extracellular matrix complex subunit 1): (has fewer parts of type lepidotrichium) fras1<tm95b/tm95b> ZDB-PUB-970210-21; (has fewer parts of type lepidotrichium) fras1<tr274/tr274> ZDB-PUB-970210-21; (has fewer parts of type lepidotrichium) fras1<te262d/te262d> ZDB-PUB-970210-21; 1 more
- frem1a (Fras1 related extracellular matrix 1a): (has fewer parts of type lepidotrichium) frem1a<tg308b/tg308b> ZDB-PUB-970210-21; (has fewer parts of type lepidotrichium) frem1a<tc228/tc228> ZDB-PUB-970210-21; (has fewer parts of type lepidotrichium) frem1a<tm235b/tm235b> ZDB-PUB-970210-21; 8 more
- frem2a (FRAS1 related extracellular matrix 2a): (increased length) frem2a<ta90/ta90> ZDB-PUB-970210-21
- gja5b (gap junction protein, alpha 5b): (melanophore stripe undulate) gja5b<t1/+> (AB) ZDB-PUB-970108-4; (has fewer parts of type xanthophore) gja5b<to29/to29> ZDB-PUB-970108-4; (has fewer parts of type melanocyte) gja5b<to29/to29> ZDB-PUB-970108-4; 10 more
- hes6 (hes family bHLH transcription factor 6): (mislocalised anteriorly) hes6<zm00012575Tg/zm00012575Tg> (AB) ZDB-PUB-100726-3
- hhip (hedgehog interacting protein): (absent) hhip<tc256d/tc256d> ZDB-PUB-970210-21; (aplastic) hhip<tc256d/tc256d> ZDB-PUB-970210-21
- hmcn1 (hemicentin 1): (has fewer parts of type lepidotrichium) hmcn1<tr3/tr3> ZDB-PUB-970210-21; (has fewer parts of type lepidotrichium) hmcn1<tj258a/tj258a> ZDB-PUB-970210-21; (has fewer parts of type lepidotrichium) hmcn1<ta84/ta84> ZDB-PUB-970210-21; 20 more
- itga3b (integrin subunit alpha 3b): (has fewer parts of type lepidotrichium) itga3b<tj2b/tj2b> ZDB-PUB-970210-21
- kcnj13 (potassium inwardly rectifying channel subfamily J member 13): (has fewer parts of type melanophore stripe) kcnj13<ty7/+> ZDB-PUB-970108-4; (melanophore stripe decreased width) kcnj13<ty7/+> ZDB-PUB-970108-4; (has fewer parts of type melanophore stripe) kcnj13<ty7/ty7> ZDB-PUB-970108-4
- kcnk5b (potassium two pore domain channel subfamily K member 5b): (increased length) kcnk5b<ty86d/+> ZDB-PUB-970210-21
- lama5 (laminin subunit alpha 5): (has fewer parts of type lepidotrichium) lama5<tk219a/tk219a> ZDB-PUB-970210-21; (has fewer parts of type lepidotrichium) lama5<tm55/tm55> ZDB-PUB-970210-21; (has fewer parts of type lepidotrichium) lama5<tc17/tc17> ZDB-PUB-970210-21
- lef1 (lymphoid enhancer binding factor 1): (decreased length) lef1<u767/u767> ZDB-PUB-111007-2
- lof: (increased length) lof<dt2/+> ZDB-PUB-970210-21
- ltk (leukocyte receptor tyrosine kinase): (iridophore increased amount) ltk<dtwc3/dtwc3> ZDB-PUB-160124-11; (iridophore increased amount) ltk<dtwc3/+> ZDB-PUB-160124-11; (has fewer parts of type iridophore) ltk<j9s1/j9s1> ZDB-PUB-130710-127
- rspo2 (R-spondin 2): (absent) rspo2<js201/js201> ZDB-PUB-141203-53
- slc24a5 (solute carrier family 24 member 5): (has fewer parts of type melanocyte) slc24a5<b1/b1> ZDB-PUB-970108-4
- smad5 (SMAD family member 5): (hypoplastic) smad5<dtc24/+> ZDB-PUB-970210-7
- sox17 (SRY-box transcription factor 17): (blood circulation onset quality) sox17<pd305Tg/pd305Tg>; um13Tg/um13Tg ZDB-PUB-220527-2; (vasculature development cellular spatiotemporal quality) sox17<pd305Tg/pd305Tg>; um13Tg/um13Tg ZDB-PUB-220527-2; (vasculature development onset quality) sox17<pd305Tg/pd305Tg>; um13Tg/um13Tg ZDB-PUB-220527-2
- sufu (suppressor of fused homolog (Drosophila)): (aplastic) sufu<tm146d/tm146d> ZDB-PUB-970210-21; (absent) sufu<tm146d/tm146d> ZDB-PUB-970210-21
- szl (sizzled): (duplicated) szl<tz209/tz209> ZDB-PUB-970210-21; (duplicated) szl<tm305/tm305> ZDB-PUB-970210-21
- tut: (decreased size) tut<tg30/tg30> ZDB-PUB-970210-21
- tyr (tyrosinase): (lacks all parts of type melanocyte) tyr<tk20/tk20> ZDB-PUB-970108-4
- unm_dhi862: (increased length) unm_dhi862<dhi862Tg/+> ZDB-PUB-991102-1
- vav2 (vav guanine nucleotide exchange factor 2): (decreased size) vav2<ty127/+> ZDB-PUB-970108-4; (hypoplastic) vav2<ty127/+> ZDB-PUB-970210-21; (has fewer parts of type lepidotrichium) vav2<ty127/+> ZDB-PUB-970210-21
- zng1a (Zn regulated GTPase metalloprotein activator 1A): (anterior side decreased height) cbwd<vu1/vu1> ZDB-PUB-220519-12; (anterior side decreased height) cbwd<vu2/vu2> ZDB-PUB-220519-12

Further genes annotated to more specific terms (4):
- col22a1 (collagen, type XXII, alpha 1)
- dml
- eda (ectodysplasin A)
- gdf5 (growth differentiation factor 5)
